Cell type: adventitial fibroblast, lung
Species: Homo sapiens
Database: Human Reference Atlas ASCT+B tables
Located in: alveolus of lung on respiratory bronchiole; pulmonary alveolar duct; pulmonary alveolar parenchyma
Organ: lung
References: Heitzman, E. Robert, Bedros Markarian, Ira Berger, and Edwin Dailey. “The Secondary Pulmonary Lobule: A Practical Concept for Interpretation of Chest Radiographs.” Radiology 93, no. 3 (September 1, 1969): 507–12. https://doi.org/10.1148/93.3.507.; https://doi.org/10.1148/93.3.507; Lynne Reid. “The Secondary Lobule in the Adult Human Lung, with Special Reference to Its Appearance in Bronchograms.” Thorax 13, no. 2 (June 1, 1958): 110. https://doi.org/10.1136/thx.13.2.110.; https://doi.org/10.1136/thx.13.2.110

Gene markers (12):
- COL1A2 (collagen type I alpha 2 chain)
- COL6A3 (collagen type VI alpha 3 chain)
- DCLK1 (doublecortin like kinase 1)
- DCN (decorin)
- FBLN1 (fibulin 1)
- LUM (lumican)
- MFAP4 (microfibril associated protein 4)
- MFAP5 (microfibril associated protein 5)
- PI16 (peptidase inhibitor 16)
- PLA2G2A (phospholipase A2 group IIA)
- SCARA5 (scavenger receptor class A member 5)
- SLPI (secretory leukocyte peptidase inhibitor)

Protein markers (2):
CDON FBLN1
